regulation of actin filament-based process
Homo sapiens, Harmonizome dataset GO Biological Process Annotations 2015

Any process that modulates the frequency, rate or extent of any cellular process that depends upon or alters the actin cytoskeleton. (Gene Ontology, GO_0032970)

Link: http://amigo.geneontology.org/amigo/term/GO:0032970
Set type: biological process

Genes (258):
ABI2, ABL1, ABL2, ACTR2, ACTR3, ACTR3B, ACTR3C, ADD1, ADD2, ADRB1, ALMS1, ALOX15, ANK2, AP1AR, APOA1, ARAP1, ARF1, ARF6, ARFGEF1, ARFIP1, ARFIP2, ARHGAP6, ARHGEF10, ARHGEF15, ARHGEF19,
ARPC1A, ARPC1B, ARPC2, ARPC3, ARPC5, ARPC5L, ASAP3, ATP1A1, ATP1A2, AVIL, BAG4, BAIAP2, BAIAP2L1, BCAS3, BMP10, BRAF, BRK1, BST2, C15orf62, CAPG, CAPZA1, CAPZA2, CAPZA3, CAPZB, CARMIL1,
CAV3, CCDC88A, CCL11, CCL21, CCL24, CCL26, CCN2, CCR7, CD2AP, CDC42EP1, CDC42EP2, CDC42EP3, CDC42EP4, CDC42EP5, CDK5, CDK5R1, CELSR1, CFL1, CFL2, CIT, CNN2, CORO1A, CORO1B, CRK, CSF1R,
CSF3, CTSV, CTTN, CXCL12, CYFIP1, DAPK3, DIXDC1, DLC1, DLG1, DMTN, DSTN, EDN1, EFNA5, EPHA1, EPHA3, EPHA5, EPS8, EVL, F11R, F2RL1, FER, FES, FHOD1, FHOD3, FMN1,
FRMD6, FZD10, GATA4, GMFB, GMFG, GPM6B, GPR65, GRB2, GRHL3, GSN, HAX1, HCK, HDAC2, HRAS, HRG, ICAM1, ILK, INPP5K, IQGAP2, ITGB1BP1, JAM3, JMY, KANK1, KIRREL1, KISS1R,
LATS1, LIMA1, LIMK1, LMOD1, LMOD2, LMOD3, LRP1, MAP3K1, MEF2C, MLST8, MTOR, MTSS1, MYADM, MYBPC3, MYLK2, MYLK3, MYO1F, MYOC, NCK1, NCK2, NCKAP1, NCKAP1L, NEB, NF2, NOX4,
NPHS1, NTF3, NTRK3, OR2A4, PAK1, PAK3, PARD3, PDE4B, PDE4D, PDGFA, PDGFRA, PDGFRB, PDXP, PFN1, PFN2, PHPT1, PICK1, PLEK, PLEKHH2, PLN, PPFIA1, PPM1E, PPM1F, PREX1, PRKCD,
PRKCE, PRKN, PROX1, PTGER4, PTK2B, PYCARD, RAC1, RAPGEF3, RASA1, RDX, RGCC, RHOA, RHOD, RHOQ, RICTOR, ROCK1, ROCK2, S100A10, S1PR1, SCIN, SCN5A, SDC4, SEMA3E, SEMA5A, SERPINF2,
SFRP1, SH3BGRL3, SHANK1, SHANK3, SHROOM2, SIGLEC15, SLC9A1, SLIT2, SMAD3, SORBS3, SPECC1L, SPIRE1, SPIRE2, SPTA1, SPTAN1, SPTB, SPTBN1, SPTBN2, SPTBN4, SPTBN5, SRI, SSH1, SSH2, SSH3, STC1,
SYNPO, TAC1, TACR1, TACSTD2, TEK, TENM1, TGFB1, TMOD1, TMOD2, TMOD3, TMOD4, TMSB10, TMSB4X, TMSB4Y, TNNC1, TPM1, TRIM27, TRIOBP, TSC1, TWF1, TWF2, VANGL2, VASP, VIL1, VILL,
WAS, WASF1, WASF2, WASHC1, WASL, WHAMM, WNT11, WNT4
